Organism: Homo sapiens
Source: ChEA3 tissue library, skin
Content: genes co-expressed with the factor in samples of this tissue

Co-expressed genes (300):
ABHD16B AP000322.53 CH507-396I9.3 TPPP2 GSX2 CDC34 CBARP RNF223 TNFRSF12A DEFB103A RASD2 SYCN AC091813.2 ABHD8 C7orf57 TNRC18P1 AKT1S1 TMEM259 FCHSD1 ANAPC2 DEFB103B CEBPB NWD2 H1-10 MBD1
RP11-118B18.3 ACTR3BP4 VN1R69P PNPLA2 ATG2A RBM42 MAFG LCE3E PIEZO1 SCAF1 KLHL21 DUSP8 ZMYND19 RNASE7 FBRS REXO1 ARC KCTD5 SLC66A2 HSF1 ZNF598 GADD45B RAB35 RP11-18M17.1 MAP7D1
GNB2 FKBP15 ZFTRAF1 SDCBP2 DAPK3 CTD-2410N18.5 FKBP8 OVOL1 HGS FZR1 MAP2K2 DHDH PTF1A ZNF865 UBALD1 SDR9C7 LCE1B CXXC1 STARD3 NELFB PPP1R15A HCG4P3 GSK3A DRAP1 KRT23
SF3A2 DEDD2 OTUD5 RELA CHMP1A LCE4A DVL1 KLC2 ZNF653 OACYLP STRN4 MAPKAPK2 CRB3 GET4 KLK9 CORO1B DOHH KLF16 THOP1 MAFK ATN1 SCYL1 THAP12P3 FBXW4P1 LMF2
ERF ZNF205 MIB2 RHOT2 AP5Z1 GPSM1 STX5 CCK NLRP10 RAB5C NDOR1 RAB1B UBE2J2 STK11 ATXN2L PTMS GNA11 BAG6 ZDHHC18 MARK2P8 PWWP2B EPN1 KRT17P6 CACTIN MGAT4B
RAB11B CLPTM1 TSC22D4 NUCB1 PLEKHM2 PRKACA PPP2R5B MTCH1 MED25 CIZ1 PITPNM1 HNRNPA1P27 ARHGDIA BTBD2 SLC75A1 TLE5 CLDN17 MAP1LC3A PPP6R1 FBXL19 ATP6V0C ACP7 SART1 CDC42EP1 ATXN7L3
SPATA25 GIPC1 EVI5L ATP6AP1 MOGS HES4 DENND1C PPDPF GNL1 ZNF787 TBL3 CIC PLCXD2 CHMP4B AP2A1 CAPN15 SGTA RALY PLXNB2 SCRIB PPP1R12C OGDH PYDC1 TELO2 RP4-583P15.15
H1-0 GMEB2 INPP5J YKT6 GRN WIZ ZC3H3 CRTC2 EHD1 CNOT3 MAFA U2AF2 ILRUN RFNG TP53I13 INPPL1 TRABD INF2 CEP170B ZNF316 ITPKC KCTD11 TMEM184B ZNF777 OASL
MBD3 TPD52L2 FURIN CDC37 MAF1 RELT TPRA1 DNAJB1 DNAJC5 TFE3 ULK1 HCG4 SDF4 CTDNEP1 CSNK1G2 TRAF7 PSMD3 UBXN6 RANGAP1 MCCD1P2 SBF1 FBRSL1 RP1-43O17.2 MADCAM1 TEX12
PTPN23 MLLT1 OGFR KLHL17 LL0XNC01-131B10.2 STUB1 LAMP1 ARHGEF18 RABL6 DLGAP4 LCE2D SYVN1 WBP2 ABHD12 HOMER3 GRINA TOLLIP SLC52A2 SAMD1 BSG CLPTM1L SH3GLB2 ZSWIM4 GPR137 LRFN4
INO80E SORBS3 RP11-2C24.9 NSMF SLC25A25 EPOP BAHD1 TMEM250 PFKL SCAMP4 NAPA UPF1 CPTP ZFPM1 QSOX1 LSM14B RP11-22N12.2 PAF1 LCE2C MAP2K7 IER5 LEMD2 RP11-603B24.2 GDI1 MAPK7
PNP PCNX3 DVL2 USF2 CCDC106 SHKBP1 SH3GL1 PTOV1 DAZAP1 CHPF CFL1 RELL2 PDLIM4 VPS37B COPE SIN3B KDM5C PFN1 ZMIZ2 SLC12A4 RNF187 LCE1A UBAP1 TAF6L MTA1

Transcription factor: SCX (scleraxis bHLH transcription factor)
